Organism: Danio rerio
Source: Gene Ontology annotations
Aspect: molecular function
Evidence codes: IBA biological aspect of ancestor; IEA electronic annotation

Genes annotated directly (1):
- pde8b: enables, IBA; IEA

Genes annotated directly: enables, IEA (7):
- pde1ca
- pde4ba
- pde4ca
- pde4cb
- pde4d
- pde7a
- pde8a

Genes annotated directly: enables, IBA (5):
- pde9ac
- pde5ab
- pde3a
- si:dkey-219c10.4 (si:dkey-219c10.4)
- pde6a

Genes annotated directly: enables, IEA; IBA (4):
pde11a, pde11al, pde4a, pde4bb

GO term: 3',5'-cyclic-AMP phosphodiesterase activity
Catalysis of the reaction: 3',5'-cyclic AMP + H2O = AMP + H+.
Identifier: GO:0004115
Synonyms: 3',5' cAMP-specific phosphodiesterase activity; 3',5'-cAMP-specific phosphodiesterase activity; 3',5'-cyclic-AMP-specific phosphodiesterase activity; adenosine 3',5'-cyclophosphate-specific phosphodiesterase activity; cAMP-specific phosphodiesterase activity; cyclic AMP-specific phosphodiesterase activity
Parent terms: is a 3',5'-cyclic-nucleotide phosphodiesterase activity
